Organism: Xenopus laevis
Source: Gene Ontology annotations
Aspect: biological process
Evidence codes: IEA electronic annotation

Genes annotated directly (1):
- trmt5.L (tRNA methyltransferase 5 L homeolog): acts upstream of or within, IEA

GO term: mitochondrial tRNA methylation
The posttranscriptional addition of methyl groups to specific residues in a mitochondrial tRNA molecule.
Identifier: GO:0070901
Parent terms: is a tRNA methylation; is a mitochondrial tRNA modification
